microRNA set: GO0006298 mismatch repair
Species: Homo sapiens
Database: miEAA, miRWalk GO mature

microRNAs (47):
hsa-let-7b-5p, hsa-miR-1-3p, hsa-miR-101-3p, hsa-miR-103a-3p, hsa-miR-106b-5p, hsa-miR-124-3p, hsa-miR-125a-5p, hsa-miR-125b-5p, hsa-miR-130b-5p, hsa-miR-149-5p, hsa-miR-151a-3p, hsa-miR-155-5p, hsa-miR-15a-5p, hsa-miR-16-5p, hsa-miR-183-5p, hsa-miR-186-5p, hsa-miR-18a-5p, hsa-miR-192-5p, hsa-miR-193a-5p, hsa-miR-193b-3p, hsa-miR-196b-5p, hsa-miR-203a-3p, hsa-miR-205-5p, hsa-miR-21-5p, hsa-miR-215-5p,
hsa-miR-23b-3p, hsa-miR-24-3p, hsa-miR-26a-5p, hsa-miR-26b-5p, hsa-miR-296-3p, hsa-miR-29a-3p, hsa-miR-29c-3p, hsa-miR-30a-5p, hsa-miR-30e-5p, hsa-miR-31-5p, hsa-miR-324-3p, hsa-miR-324-5p, hsa-miR-326, hsa-miR-342-3p, hsa-miR-345-5p, hsa-miR-375-3p, hsa-miR-484, hsa-miR-615-3p, hsa-miR-744-5p, hsa-miR-877-3p, hsa-miR-92b-3p, hsa-miR-96-5p
